# Arp2/3 protein complex

Organism: Canis lupus familiaris
Source: Gene Ontology annotations
Aspect: cellular component
Evidence codes: IBA biological aspect of ancestor; IEA electronic annotation

A stable protein complex that contains two actin-related proteins, Arp2 and Arp3, and five novel proteins (ARPC1-5), and functions in the nucleation of branched actin filaments.

Genes annotated directly: part of, IEA; IBA (9):
A0A8I3PW96, ARPC1A, ARPC5L, A0A8I3N5B8, A0A8I3NDN5, ARPC1B, ARPC3, ARPC5, A0A8I3PAF9

Genes annotated directly: part of, IEA (4):
A0A8I3S585, ACTR2, ARPC2, ARPC4

Identifier: GO:0005885
Parent terms: is a protein-containing complex; part of actin cytoskeleton
